# epithelial basement membrane dystrophy

Organism: Rattus norvegicus
Source: Rat Genome Database disease ontology annotations
Evidence codes: ISO sequence orthology

An epithelial and subepithelial dystrophy that is characterized by sheet-like areas of basement membrane originating from the basal epithelial cells of the corneal epithelium and extending superficially into the epithelium.

Genes annotated directly (1):
- Tgfbi (transforming growth factor, beta induced): ISO from CTD; ISO from OMIM; ISO from ClinVar PMID:11923233

Identifier: DOID:0060447
Synonyms: anterior basement membrane corneal dystrophy; Cogan corneal dystrophy; corneal dystrophy, Cogan type; Corneal Dystrophy, Map-Dot-Fingerprint Type; EBMD; map-dot-fingerprint dystrophy of cornea
Parent terms: is a autosomal dominant disease; is a Cogan syndrome; is a epithelial and subepithelial dystrophy
